Apoptotic cleavage of cell adhesion proteins
Homo sapiens, Harmonizome dataset Reactome Pathways 2014

Link: http://www.reactome.org/PathwayBrowser/#/R-HSA-351906
Set type: pathway

Genes (11):
- CASP3 (caspase 3)
- CDH1 (cadherin 1)
- CTNNB1 (catenin beta 1)
- DSG1 (desmoglein 1)
- DSG2 (desmoglein 2)
- DSG3 (desmoglein 3)
- DSP (desmoplakin)
- OCLN (occludin)
- PKP1 (plakophilin 1)
- TJP1 (tight junction protein 1)
- TJP2 (tight junction protein 2)
